GO term: positive regulation of cGAS/STING signaling pathway
Species: Bos taurus
Database: Gene Ontology annotations
Description: Any process that activates or increases the frequency, rate or extent of of cGAS/STING signaling pathway.
Identifier: GO:0141111
Parent terms: is a regulation of cytoplasmic pattern recognition receptor signaling pathway; is a positive regulation of pattern recognition receptor signaling pathway; is a positive regulation of intracellular signal transduction
Regulates: positively regulates cGAS/STING signaling pathway
Aspect: biological process
Evidence codes: IEA electronic annotation; ISS sequence or structural similarity

Genes annotated directly (1):
- TRIM10 (tripartite motif containing 10): involved in, IEA; ISS

Genes annotated directly: involved in, IEA (12):
EGFR, HERC5, KAT2A, MARCHF5, MUL1, MYO1F, PIKFYVE, RNF39, SLC19A1, SYK, TRIM69, ZDHHC9
